fibroblasts, small intestine
Homo sapiens, Human Reference Atlas ASCT+B tables

Located in: serosa; Lamina propria/Gut associated lymphoid tissue (GALT); muscularis externa; connective tissue; circular/longitudinal muscle
Organ: small intestine

Gene markers (2):
- COL6A1 (collagen type VI alpha 1 chain)
- COL6A2 (collagen type VI alpha 2 chain)

Protein markers (2):
- COL6A1 (collagen type VI alpha 1 chain)
- COL6A2 (collagen type VI alpha 2 chain)
